Organism: Rattus norvegicus
Source: miEAA, GO Annotations indirect mature

microRNAs (4):
rno-miR-17-5p, rno-miR-215, rno-miR-27a-3p, rno-miR-292-5p

microRNA set: endoplasmic reticulum to Golgi vesicle-mediated transport (GO:0006888)
